microRNA: mmu-let-7d-5p (part 2 of 3)
Species: Mus musculus
Database: DIANA-TarBase v9

Targets supported by HITS-CLIP, continued:
Kdm1b, Pnck, Msrb1, Smad4, Sik2, Rab29, Golph3l, Prr3, Pno1, mt-Nd2, Ntn1, Csnk1g1, Smyd1, Dennd1a, Trim63, Pvr, Dcbld1, Ptcd3, Ilf3, Fasl, Vegfa, Sorl1, Ugcg, Iars2, Stoml1,
Septin9, Tmed10, Tspan5, Pigf, Sema5a, Arrdc1, Akt1s1, Mosmo, Tanc1, Cdan1, Rab30, Ankrd10, Mgat1, Rab32, AU021092, Smg6, Lrrc69, Gns, Nipal1, Ammecr1, Slc25a11, Mtfr1l, Cptp, Srgap3, Usp22,
Alad, Eda2r, Gsta3, Chd8, Rab27a, Lactb, Mark2, Sec23b, Rassf4, Fam53b, C1galt1, Abraxas1, Lrig1, Gmip, Zfp446, Dhx34, Pex11a, Gdi1, Zfp691, Rab24, Nubp1, Edc4, Fhl3, Rabl6, Dstn,
Lekr1, Ehd4, Bbs5, Nabp1, Vars1, Hey2, Fech, Zfp39, Tnfrsf26, Gm49322, Heatr3, Pla2g4a, Srsf1, Ugp2, Sos2, Gm50387, Pcnx3, Stard3, Tcf25, Hif1a, Rpl22l1, Dpagt1, Fgd3, Cramp1, Axl,
Ddr1, Dock5, Kif1c, Pcdhgb1, Hmgcs2, Cnot9, P2rx7, Pip4k2c, Myh14, Plxnc1, Suco, Alkbh7, Rhot1, Dync1h1, Tprg1l, Rsbn1, Khdrbs1, Cox14, Arid3a, Nr2c2, Vapa, Lrrc32, Kng1, Nbea, Creb3l3,
Hibadh, C030006K11Rik, Tcp11l1, Zc3hav1, Dennd11, Emc4, Fat1, Ttk, Zfp385b, Dennd1b, Dgcr2, Brd2, Papolg, Trappc12, Fdft1, Ssr4, Ino80e, Lifr, Cyp2c70, Adk, Dhx29, Ifi209, Bud23, Anxa5, Atp6v1c1,
Nemp2, Mrpl34, Birc6, Dhx33, Hycc2, Tbc1d10c, Sfswap, Cd93, Map3k12, Upb1, Iqgap2, Socs3, Idh3b, Itga1, Mef2d, Pot1b, Acot1, Uckl1, Ids, Rnf220, Cdk9, Atxn1, Adamts6, Vps33a, Mindy2,
Zfp626, Kif3b, Tmod3, Pld2, Adss1, Aifm1, Cacna1c, Pdpk1, B3gat3, Kctd5, Ryr2, Mastl, Ythdf1, Rpap1, Paqr8, Maip1, Nme1, Ppme1, Mmd, Rest, Inpp4b, Timm29, Nop9, Atp2b4, Fbxo42,
Mpp1, Clcn1, Ube2r2, Knl1, Clmn, Hnrnpdl, Gcdh, Swsap1, Acad9, Exoc5, Zfp24, Srd5a1, Plrg1, Erlec1, Fat4, Tlr4, Ets2, Aurkb, Mon1b, Cirbp, Timm10b, Mast3, Hnrnpa2b1, Maob, Nr1d1,
Rassf1, Serbp1, Aldh4a1, Osgin2, Dtl, Kpna4, Maskbp3, Bhlhb9, Exosc8, Ebag9, Sfxn3, Atl2, Tmed8, Slc30a4, Arhgap26, Ttc7b, Postn, Lrrc41, Clasp2, Trim35, Cdc14b, Klhl28, Abhd17b, Vps45, Tut1,
Paip2, Arl6ip1, Pisd, Acat1, Dapk1, Gde1, Inpp1, Megf9, Fitm1, Pacc1, Elp6, Usp4, Usf3, Lpgat1, Nsf, Depp1, Cish, Xiap, Id3, Dennd4b, Peli2, Smc4, Cisd1, Nup93, Klhl20,
Sec13, Nmd3, Unc13d, Dgkh, Sub1, Adprhl1, Esyt2, Stx17, Gm49356, Morc2a, Rpf1, Tnfrsf1b, Apbb2, Heatr5a, Maf, Smarcd1, Zfp13, Ptpn14, Klf3, Synpo2l, Yod1, Plekhf1, Pon2, Ocln, Pxk,
Jup, Rgn, Camsap1, Rnpep, Oxsr1, Cbll1, Sucla2, Zfp639, Lcat, Dnajc9, Nanos1, Rps6ka1, Hprt1, Fign, Retreg3, Mavs, Plekho1, Tsfm, Stard9, Ust, Plxdc1, Jmjd7, Cdk2, Sult2a8, Snx19,
Tnfsf11, Chkb, Slc27a1, Mindy3, Atp6v1b2, Akap10, Arhgap25, Gbp2, Gpr22, Sgcg, Col3a1, Exoc6, Ttc17, Bhlhe40, Ciao2a, Dkc1, Snd1, Aadat, Asb11, Pik3cb, Crem, Serpinb6b, Epm2a, Ubxn6, Rbm6,
Notch1, Rxra, Myo6, Fadd, B4galt1, Qdpr, Zfp800, Carns1, Secisbp2, Pls3, Naa20, Trmt2a, Tnpo2, Nemp1, Mst1, Vamp2, Ube2l3, Ints2, Pdik1l, Senp8, Ces3a, Kdm2b, Doc2g, Ly75, Myrf,
Rab3gap1, Pygm, Pbx2, Tmem37, Gtf2b, Dvl2, Bst2, Mal, Erbb3, Dcakd, Dbt, Rtl6, Slc46a1, Tax1bp1, Cd52, Dele1, Szrd1, Ube2q1, Afg3l1, Rps6ka3, Ctbp2, Sf3b6, Osm, Ubac1, Micall2,
Sox5, Fosl1, Scamp2, Tgds, Yipf1, Hnrnpm, Nipsnap1, Akr1a1, Mal2, Ddit4, Hc, Strip1, Ncoa7, Bhlhe41, Gfus, Mmp15, Ubxn7, Mrc1, Slc25a37, Cibar1, Tnni3, Mrpl13, Trpv2, Sar1a, Tmem209,
Stard4, Eaf1, Btaf1, Arhgap19, Aqr, Ddx39b, Zdhhc21, Traf7, Sox18, Dync2li1, Golph3, Jak1, Fhip2b, Golga2, Cenpb, P4ha2, Arap3, Scly, Stx5a, Cab39l, Cyth3, Nosip, Skic2, Ifnar1, Mtmr4,
Gulo, Gsta4, Gid4, B3galnt2, Mn1, Gdf2, Ttll4, Cat, Ptgr3, Pgap4, Fam76a, Sars2, Phlda1, Csgalnact2, Ankrd13c, Ube2h, Cldn12, Dna2, Zdhhc15, Glyr1, Rit1, Mmgt2, Tspan13, Arl5a, Hsh2d,
Zer1, Tmem245, Ppp1r9b, Armc1, Morf4l2, Atp2b1, Kbtbd11, Tfpi, Ifi27l2a, Ctnnbip1, Akr1b10, Gtpbp2, Wasf2, Gpr108, Fam133b, Hs2st1, Ybx1, Saa2, Lrg1, Extl3, Lmtk2, Mylk4, Pacsin3, Phldb2, Afap1,
Anks4b, Sema4a, Rab11b, Oxr1, Aup1, Scaf11, Ankhd1, Hars1, Hsp90ab1, Prodh, Triobp, Phf14, Hps3, Smarca4, Rab7b, Cryzl1, Mfsd1, Smdt1, Lipc, Cct6a, Art2b, Zfand4, Klhl15, Aox3, Rac1,
Dcaf11, Anapc7, Plscr2, Fem1a, Zfp493, Cd68, Fsbp, Serinc5, Prdm16, Akr1d1, Arhgef12, Rbpj, Tmem70, Timm44, Bltp2, Dennd2c, Plekhg3, Brpf1, Dmac2l, Wdr7, Syt11, Ptrhd1, Cyp1a2, Ccnl2, Shmt2,
Mroh1, Jchain, Usp16, Marchf7, Gtf3c4, Arpin, Ppt2, Smad9, Memo1, Naa50, Trib2, Abcc6, Mark3, Slc7a2, Wdr18, Ctdspl2, Zswim3, Agtr1a, Pld1, Lmod1, Dusp3, Sin3a, Tstd2, Prpf19, Rab22a,
Casp1, Nacc1, Zbtb25, Dusp6, Abcd2, Csf2rb, Psrc1, Decr1, Thop1, Nup153, Tap1, Tshz2, Snrpd1, Anapc1, Ces2a, Alpk1, Ncs1, Ap1g1, Eloa, Mapkap1, Kank2, Pdrg1, Copg2, Fsd2, Trib3,
Dhx30, Secisbp2l, Ppargc1a, Racgap1, Gm37240, Hmgxb3, Slc66a2, Pym1, Med8, Dmd, Itm2a, Pcdhgc4, Wdr74, Mafk, N4bp2l2, Xpr1, Il10rb, Rsph9, Plekhg1, Mcur1, Psmb1, Rasd1, Borcs7, Zc3h7b, Palmd,
Pf4, Sike1, Sept2, Dipk1a, Prps1l3, Gm21970, Tmem185a, Gpatch3, Ppp4r2, Bcl2l13, Adprs, Helb, Lck, Cyp3a25, Rps6ka5, Ankrd50, Appbp2, Phf1, Mgam, Zfp652, Glod4, Sdc3, Srsf2, Abcf3, Ttc7,
Gbp7, Tnfrsf1a, Taf5, Fig4, Ccdc88b, Ndrg2, Tmbim6, Inip, Ssr1, Fndc5, Mrtfa, Wdr77, Dis3, Pip4p1, Pdss1, Adgrf5, Sestd1, Slc25a26, Rtn4, Cflar, Zfhx2, Sla2, Ankrd39, Med21, Rph3al,
Mapk1, Erp29, Klhl18, Med16, Jrkl, Cert1, Rnf144b, Nlrx1, Lrrc1, Tbc1d2b, Atad2, Dis3l, Cbx6, Zbtb42, Ddx56, Shisa5, Mapk7, Clcn3, Igfals, Pdcd6ip, Dnajb11, Mbd1, Tcf20, Mlh3, Cnbp,
H2-K1, Rasl10b, Psd4, Znrf3, Cenpa, Chordc1, Naxe, Phf5a, Coro1b, Parva, Abcb10, Cand1, Cmtm6, Zc3h6, Cd6, Aagab, Lcp2, Fbxl12, Trim12c, Ipo8, Tpm4, Tgfbr3, Antxr1, Akap9, Hpcal1,
Sipa1l3, Gata4, Lrrc40, Daxx, Cdc42bpg, Gm49369, Fgd4, Ces1g, Myl7, Pdk1, Kcnk5, Arhgef6, Dhrs1, Dpp4, Tmem81, Mill2, Atg10, Scamp5, Rbm20, Trp53, Ankrd40, Mrpl55, Nr3c2, Lap3, Zfp84,
Celf1, Itga5, Nr1d2, Tmem45a, P2ry13, Nt5c2, Abcf1, Rnf130, Arhgap5, B4galnt1, Hyal2, Psme3, Faah, Neto2, Sack1h, Asb4, Pcdh7, Bcat1, Stx11, Eif3g, Cers5, Pcp4l1, Sik1, Sp3, Zyg11b,
Fanca, Man1b1, Trib1, Dhdh, Ica1, Unc13b, Ctsd, Tmem86a, Gtf2a2, Ciart, Dcaf1, Samd9l, Prox1, Osbpl8, Cdh2, Eps8l2, Rffl, Ndufa10, Mat2a, Macrod1, Igsf11, Cfap36, Fgfr4, Zftraf1, Rab14,
Polr2m, Tbc1d25, Tmem164, Nrn1, Tnfrsf11a, Mtr, Plpp6, Arfip2, Ces1d, Mmadhc, Ndufs4, Rnf181, Fuca1, Golga1, Glipr1, Pgs1, Mlx, Sod1, Mcts1, Nup98, Psen1, Mapk9, Klhdc1, Dsel, Espl1,
Bltp1, Fzd6, D17H6S53E, Gltp, Ttc27, Kctd12b, Tpd52, Lgals3bp, Hdac5, Tat, Apool, Narf, Lyrm7, Pa2g4, Tmt1b, Rb1, Styxl2, Dusp1, Adsl, Pfkfb2, Txlna, Cbx7, Dolk, G2e3, Mybbp1a,
Atp6v0d1, 2310057M21Rik, Psmd1, Arg1, Hopx, Coil, Cdkn2aip, Evl, Rabac1, Rpl35rt, Rgs16, Poglut1, Mims1, Emc9, Phtf1, Ccl1, Slc35d2, Dnaja1, Tbc1d16, Ndufa1, Hmga1b, Itih1, Fars2, Cct5, Acvr1,
Nr4a2, Snu13, Lrig2, Zmym2, Fam76b, Cdc37, Atp6v0e2, Nfe2l2, Foxk2, Strip2, G6pc1, Bscl2, Slc2a2, Hspb7, Ddx47, Ndufaf7, Herc1, Pex13, Grhpr, Prxl2c, Tipin, Gnl3l, Usp45, Gmppb, Sepsecs,
Cybc1, Ptprj, Gm21988, Prss53, Ppp1r7, Ercc6, Rttn, Dhrs7c, Prex1, Gzf1, Pdcd4, Mdm4, Acot11, Psmd8, Cry2, Hmox1, Exoc8, Zfp568, H1f5, Mrpl42, H2-M3, Mrpl50, Nfyb, Arl4d, Trrap,
Pakap, Micu2, Abcb4, Hsd17b4, Hivep2, Pnkp, Crtc2, Elp1, Ing3, Arl13b, Cd24a, Atp5f1c, Abl1, Mtch1, Itga6, Brms1l, Loxl3, Cwc22, Foxo1, Stxbp5, Prune2, Slc71a2, Arl4a, Ddx3y, Hjv,
Hectd4, Qng1, Gm49320, Bcl2l1, Acp5, Rusc2, Syvn1, Carm1, Gpr174, Ercc6l, Cox4i1, Slc25a30, Parp1, Dock10, Cdk12, Ppargc1b, Prr12, Ipo7, D5Ertd579e, Impact, Hmgxb4, Lrp1, Unc45a, Ppp2r2d, Pcyox1,
Hacl1, Pgd, Cnep1r1, Kcnip2, Inka1, Samd1, Slc41a2, Retreg2, Entpd7, Gpr171, Phc2, Dgke, Rfx3, Dnaaf2, Pdcl, Urm1, Slc17a5, Strbp, Akr1b8, Virma, Pif1, Atxn7l2, Tmem150b, Rmi2, Ptov1,
H2-Ob, Ap1m1, Bcap29, Cep170b, Sgk3, Cdh13, Wdr59, Aff4, Tbc1d7, Ogdh, Ddx39a, Adgrl1, Gstt3, Ccne1, Wnt9a, Arid1b, Ssb, Clasp1, Fxr2, Usp2, Rap2c, Nfat5, Chtf8, Il10, Rcan3,
Shank3, Tsr3, Ino80, Clock, Gm20422, Setd7, Dnajc1, Jcad, Zfp277, Maml2, Ehd2, Tm2d3, Slc25a25, Npat, Pcsk7, Peg10, Nlrc5, Fbxo31, Synj1, Gpm6b, Eid1, Parp12, Tmed5, Psme2b, Eng,
Klhl41, Rhoq, Ints5, Sppl3, Pde4b, Erbin, Mapk10, Dglucy, Fth1, Acsm1, Amer1, Fndc3a, Tex2, Gm37988, BC005537, Slc12a2, Steep1, Rfxap, Nelfcd, Dis3l2, Tanc2, Ggact, Nmrk1, Ift25, Xylt2,
Kpnb1, Gpr18, Emc2, Zfp455, Lin54, Psmc2, Wipf2, Psma6, Ddx31, Ldaf1, Got2, Skp1, Rbck1, Acadm, Irak2, Arvcf, Actr2, C5ar1, P4hb, Apob, Rnf7, Sdhaf4, Ctps2, Mapkapk2, Cep85l,
Map4k5, Prdm1, Nagk, Pdia4, Wdr76, Ap3b1, Gtpbp1, Tab2, Acsl4, Nudt18, Jun, Tmem106b, Maea, Zc3h13, Sgcb, Pdlim1, Exog, Crkl, Lemd3, Ago3, Lrrc8d, Sh3pxd2a, Lzts3, Ube2g1, Efr3a,
Fkrp, Map4, Srm, Tmcc2, Trpc4ap, Dusp5, Tgoln1, Fkbp5, Gnaq, Rbm22, Klhl31, Wdr81, Ctla4, Fnta, Acsl5, Glrx, Col6a3, Add3, Zfp322a, Lmln, Vamp1, Zfp959, Ube2d3, Emilin1, Iars1,
Rnf141, Pwp2, Nckipsd, Lipt2, Edem1, Gstk1, Prrc2b, Ap5s1, Dclre1c, Oxa1l, Kif13b, Fstl3, Pald1, Pde4dip, Suv39h2, Ypel2, Leng8, Hdc, Blm, Nom1, Rnf123, Psma2, Pygo2, Lmcd1, Il1r1,
Gpnmb, Cxxc5, Vasn, Tex261, Uroc1, Tec, Primpol, C2cd5, Prdm2, Mob1b, Snx30, Ldlrad3, Dmxl1, Zbtb21, Phf2, Cald1, Ccdc141, Sec31b, H2-Ab1, Myo1g, Shoc2, Zfp689, Eri1, Rnf185, Csnk1e,
Derl2, Reep3, Ndfip1, Rrm2, Bax, Apex2, Bphl, Neu3, Tbc1d13, Dip2a, Prps2, F12, Ralb, Trpm4, Arf2, Dip2c, Zmynd19, Nup62, Eda, Vps18, Phf21a, Ap5m1, Dennd5b, Septin11, Fndc3b,
Ddx28, Pik3ip1, Rhot2, Gstm2, Gopc, Lrrk1, Penk, BC005561, Slc16a12, Plek, Zdhhc20, Pcdhgc3, Ufd1, Vac14, Rad54l2, Rcsd1, Cdon, Chchd1, Man2a2, Nap1l1, Carmil1, Cavin2, Nup133, Tgfbi, Scamp3,
Ahr, Csad, Ttc38, Exosc1, Ppm1b, Zbtb37, Wdtc1, Gpr132, Clcn4, Adck1, Dennd2d, Synrg, Sardh, Nsmce4a, Acnat2, Gan, Slc25a4, Copb2, Cmpk1, Rnf125, Phb2, Fam222a, Fbxw11, Bcor, Cs,
Rpgr, Timp3, Snx13, Gon4l, Stambp, Septin10, Tgm2, Hspa4, Vma22, Gatc, Naa25, Ube2a, Col15a1, Dnaja2, Clpb, Ptprg, Tsc22d3, Spc24, Zbtb1, Kctd3, Cers6, Ehd3, Scai, Plekhm2, Rrp1,
1700123O20Rik, Sec31a, Dio1, G6pc3, Sel1l, Celsr1, Atp6v1e1, Stat4, Pcgf5, Dpyd, Nrde2, Rnf114, Mtmr6, Maff, Def6, Rai1, Rbl2, Cbl, Eif4ebp2, Slc27a5, Itpr3, Hapstr1, Rcc2, Zcchc7, Exosc4,
Ank3, Zfp692, Trim68, Mrpl49, Zfp703, Atp9a, Parp3, Mkln1, Wrnip1, Tnni3k, Apc, Ripk2, Tagap, Pde3a, Ptprf, Mboat7, Nek9, Gata3, Pole, Cept1, Rps6kc1, Ubap2l, Nap1l4, Dram2, Sh3d19,
Atrn, Serpinc1, Alpk2, Rrp1b, Med17, Arpc1b, E2f1, Sacm1l, Cenpx, Slc16a3, Rnf38, Sumf1, Thra, Zfp638, Mbnl2, Alpk3, Exoc2, Gm27029, Ppp1r12c, Otud1, Klhl8, Eif4h, Rnf217, Kcnk13, Rbm28,
Polr1e, Ybx3, Cog8, Ptpn1, Sqle, Cdk5rap2, Abhd18, Trappc5, Siral2, Sbf2, Fads2, Cdk5r1, Phospho1, Aldh1a1, Creg1, Gvin1, Arrb2, Tspan32, Raf1, Ptpn2, Atmin, Vgll4, Srek1, Eipr1, F13b,
Washc2, Ube2c, Mettl3, Klhl9, Pik3c2a, Slc25a24, Zfp609, Taf4b, Vti1b, Wipi2, Gpr68, Rnf24, Nup214, Atp5f1a, Myl2, Dbp, Itgb3, Gatad1, Ankra2, F8, Angel2, Kpna3, Eps15l1, Slc36a1, Trmt10a,
Zfp54, Swi5, Fmo2, Ing4, Ddx1, Ska2, Selenot, Slc9a1, Dedd, Tox4, Stau1, Zfp213, Trim25, H2bc3, Srek1ip1, Kif21b, Zcrb1, St3gal1, Lrch3, Cyp4f14, Prob1, Aph1c, Rnf19a, Reep4, Prim1,
Dnaaf9, Mettl9, Pnisr, Psmd4, Ms4a4b, Uspl1, Ikzf5, Ly86, Slc7a1, Prkacb, Rdh11, Socs5, Erp44, Nipsnap2, Gla, Diaph2, C1qbp, Pcsk6, Sort1, Ppp2r5c, Zranb3, Map2k6, Helz2, Rab11fip1, Rfx5,
Timm17b, Bub3, Pcdhgb5, Tbc1d15, Bbox1, Casp9, Ufsp2, Edem2, Hells, Zbtb9, Vezf1, Slc38a6, Mis12, Egln3, Bnip2, Otud4, Capg, Supt6, Tmem129, Gm20604, Snrnp27, Atxn7l1, Hnrnpul1, Rdx, Map3k4,
Ubp1, Tmem198b, Tet1, Gprasp3, Gpn2, Ddx20, Uox, Stradb, Mical1, Msmo1, Spin1, Dnajc3, Ift56, Asb8, Lyst, Armcx2, Arb2a, Arc, Zscan21, Nt5dc3, Sar1b, Esf1, Zfp574, Amfr, Zfp142,
Nacc2, Myh13, Wrn, Lrpprc, Plod2, Arfgap1, Calm3, Ar, Cfhr4, Ttn, Urb2, Cyb5r4, Kansl3, Mmut, Sdc2, Il18rap, 4930453N24Rik, Htt, Cd9, Dennd10, Bbx, Slc2a1, Pld3, Sod2, Pcdhgb8,
Rab5c, Mycbp, Mpeg1, Gfpt1, Ugdh, Cdyl, Psmd2, Galnt1, Akr7a5, Pnrc2, Zeb1, Ergic3, Npepl1, Sumo3, Pebp1, Bdh1, Sh3gl3, Coa4, Pafah1b1, Eif5b, Palld, Zfp81, Lsm14a, Asgr2, Mtmr3,
Kif20b, Anks1, Mettl25, AI837181, Bace1, Rnft1, Dntt, Elovl2, Spg11, 1600012H06Rik, Gtf2e2, Tmem131, Abca3, Zdhhc7, Pdk4, Ppp6c, Slc35c1, Wnk1, Crnkl1, Map2k1, Tsc2, Fmnl1, Spacdr, Trerf1, Cnnm3,
Mup4, Thrap3, Arhgef15, Trps1, Gramd2b, Aldh9a1, Ifrd2, Fga, Setd2, Lrp12, Ppp1r18, Ptgfrn, Pcgf6, Psmd12, Vegfb, Spats2l, Aebp2, Mllt10, Fastkd3, Rnf157, Nf2, Patj, Scyl3, Pfkfb4, Tmem106a,
Sumf2, Atxn7, Tcaim, Gpcpd1, Arid2, Sdhc, Tmem260, Fkbp15, Slco4a1, Qsox1, Glyctk, Trim55, Chek2, Rbm26, Dab2, Smad3, Dnajc7, Phkg2, Zbtb44, Slc25a32, Ubqln2, Rpp21, Pdxk, Prdm4, Sap130,
Cblb, Azgp1, Fgb, Kctd18, Mbd5, Gstp3, Ibtk, Rnf126, Phkb, Rgs12, Snx7, Idnk, Mt2, Jmjd8, Rfc2, Adgra2, Slc25a45, Cyb5r3, Ugt1a1, Fyco1, Gnptab, Fndc1, Prrg4, Itpkc, Tns2,
Dync1i2, Zfp1006, Zfp963, Myc, Snta1, Agtpbp1, Cyp2f2, Inpp5f, Gsn, Ino80d, Gpkow, Pgap2, Emc3, Zfyve27, Plbd2, Akr1e1, Bcl9, Ubn1, Ddah1, Rptor, Ndrg1, Cpsf7, Ppm1d, Odf2, Pigw,
Itih5, Nptx1, Diablo, Ptger2, Sdf4, Ipo11, Ubash3a, Nisch, Spn, Exoc6b, Tdo2, Rgs7bp, Vcf1, Syf2, Aqp11, Yap1, Tmsb10, Pskh1, Emc7, Mettl14, Nek1, Polr3f, Apol7a, Cdk5rap3, Dnmt3a,
Mif, Dusp4, Smarca5, Xpa, Pitpnm1, Myo1e, Zbtb4, Kdsr, Nkiras2, Srrm1, Tacc2, Myo18b, Soat2, Itgb5, Tollip, Cbr1, Gpd1l, Taok3, Prdx6, Tars3, Sema6a, Uqcc3, Gapvd1, Map1a, Kdelr2,
Casq2, Ralgapa2, Ebpl, Atp7b, Tent5a, Vdac2, E2f2, Cd200r1, Ndfip2, Prpf38b, Fam222b, Zdhhc12, Hk1, Tango2, Sel1l3, Lnpk, Hnrnpu, Ush1g, Cdc42ep4, Vwa8, Fhl1, Abcc9, Aff1, Slc11a2, Lims1,
Relch, Adgre1, Rrp12, Fem1c, Rundc1, Mpp2, Pex14, Smc2, Lmna, Ficd, Lhpp, Ostf1, Fbxl4, Fktn, Rfwd3, H3f3b, Kcnb1, Mpi, Herpud2, Plekho2, Klf12, Stxbp3, Rwdd4a, Psmb2, Necap2,
Apobec1, Tafazzin, Adgrl2, Gda, Cluh, Ehbp1l1, Rab3ip, Uggt1, Brd3, Eef2k, Thy1, Tubb2a, Nol6, Thap12, Bloc1s4, Mars2, Inpp5b, Golim4, Enkd1, Tns1, Klhdc8a, Ptpro, Itpr1, Donson, Ep300,
Kmt5b, 9430015G10Rik, Atp8a1, Crtam, Senp1, Cobll1, Tmem59, Mtcl2, Cacnb2, Zfp217, Utp23, Jam2, Acvr1c, Nrp2, Etfbkmt, Vdac3, Topors, Igf2r, Actr1b, Slc25a42, Rfc1, Wdr37, Nfkbiz, Crbn, Gng12,
AU040320, Snapc1, Tmem237, Coa5, Gpr157, Ptprm, Mtx2, Kif11, Wdr73, Eif3i, Errfi1, Cspg4, Slc16a13, Smarcal1, Anxa3, Adh1, Tstd3, Dmpk, Mthfr, Zfp516, Rbm7, Ptpn21, Stab2, Bltp3b, Ttf2,
Tesk1, Cntrl, Rmnd5a, Cep290, Tigar, Morc3, Tirap, Kansl1, H2-Q10, Thtpa, Tyw5, Sirt7, Nr4a1, Hsd17b10, Myom2, Uba5, Mafa, Mypn, Nfya, Alg10, Stk40, Kat6a, Pafah1b3, Adtrp, Rint1,
Itgb1bp2, Rprd2, Etfrf1, Slc1a2, H2ac20, Napsa, Cyp3a11, Zfp462, Tox3, Chm, Gabpb2, Sema4d, Ints1, Appl2, Wwc1, Vps35l, Fam174a, Col4a2, Esco1, Mxd1, Arl5c, Appl1, Cdca4, Mrm1, Zcchc2,
E2f5, Slc35f5, Tmem33, Tasor2, Usp8, Ciao1, Stag3, Aptx, Fuca2, Taf8, Cyb561d1, Cd300lg, Gm28043, Pbrm1, Mtnap1, Mark4, Cfap20, Ppan, Ranbp6, Ppp3ca, Sirpa, Slc49a4, Bcl6, Gclc, Tmem120b,
Arl6ip6, Zfp598, Sccpdh, Ift70b, Smim36, Fbxw17, Dctpp1, Ube3b, Ino80c, Cdkn2c, Psmc1, Siae, Pfkfb3, Bcl11a, Lamc2, Gja4, Cxcl12, Atf4, Ankrd33b, Trmt2b, Mrfap1, Eif3h, Elk1, Ppp1r13b, Oser1,
Ano10, Pard3, Lztfl1, Pi4ka, Ptk2, Klkb1, Nucleolin, Mdm2, Ngef, Kctd20, Dbnl, Bub1b, Iigp1, Gtf2e1, Tarbp2, Myo9a, Gusb, Ttf1, Med13l, Nmt2, U2surp, Sptan1, Ipmk, Commd7, Usp13,
St3gal4, Acp2, Micos13, Spry1, Calhm5, Tbc1d31, Ca3, Poll, Plcg1, Spns1, Lars1, Raver1, Dnmt3b, Stk17b, Tmem50a, Fzr1, Vamp5, Ppil2, Pxn, Pten, Frmd4b, Bche, Endod1, Camk1, Mrps22,
Cercam, Usp32, Mta2, Cnp, Ubtd1, Peak1, Reps2, Zdhhc16, Txnrd2, Gpr137, Inhbc, Tmem170b, Gins1, Arhgap32, Slc43a2, Tnfsf8, Rnf44, Pcdhgc5, Gm43064, Ccpg1, Phc3, Slc8a1, Ctsb, Pak2, Tmem53,
Rogdi, Itgb2, Prkag2, Adcy6, Slc38a2, Mgat4b, Zkscan17, Pdxdc1, Resf1, Srp14, Ppp1r3a, Prf1, Kctd11, Cdk16, S1pr4, Keap1, Ssna1, Stom, Bicd2, Sirt1, Pcolce, Msr1, Epn2, Hivep1, Mrpl15,
Lars2, Icam4, Gramd1b, Tle1, Mmp12, Cited2, Aqp9, Gypc, Zbtb22, Tsr1, Cope, Surf4, Rhob, Foxn2, Cd101, Edem3, Cog2, Zfp275, Vps37b, Nin, Ptpn22, Kat7, Usf2, Zranb2, Il1r2,
Ivd, Mtmr12, Gpx1, Nek7, Plekhm1, Ticrr, Ndufb7, Rab10, Myo10, Rnf180, Rgs10, Ptprd, Abcc5, Vegfc, Psmb6, Ell, Mkrn2, H2bc4, Ncf4, Asb13, Cdc42se2, Timm10, Atg4d, Naxd, Nudt5,
Tbc1d10a, Fzd8, Rgmb, Zfp518a, Tfb1m, Stard13, Cdk6, Runx1t1, Wdfy4, Jarid2, Alb, Tlr5, Trappc10, Adrb2, Pxmp2, Myo1c, 2510009E07Rik, Smap2, Actn2, Thap3, Gnai3, Flywch1, Pabir1, Them4, Cd72,
Btk, Aftph, Cnih1, Adhfe1, Serpine1, Ubtf, Ak1, Plk3, Sys1, Spty2d1, Slc16a2, Irak3, Maml1, Pik3cd, Pik3c2b, Hsd3b3, Tcta, Slc7a8, Dmgdh, Gc, Ube2m, Nfib, Tbc1d23, Limd1, Uqcrc2,
Sync, B3gnt3, Mapk14, Prpf39, Gna12, Slc4a4, Rsc1a1, Papss2, Apoa5, Laptm4a, Csk, Tmem69, Slc35e2, Sgpp1, Zw10, Togaram1, Lime1, Fabp4, Taf1, Dcaf7, Popdc2, Tmem256, Ubqln1, Rexo4, E2f8,
Cyp4f13, Pradc1, Tpm1, Tspyl2, Utp25, Ngdn, Prrg1, Btbd7, Mylip, Frem2, Llgl2, Setx, Cnot11, Eif4g3, Il12rb2, Parp16, Notch2, Ppp2ca, Cib1, Ccser2, Smox, Zfp26, Chlsn, Ephx2, Ambra1,
Gnb2, Tubgcp3, Irf9, Slc30a5, Ugt2b34, Tyk2, Dera, Ankzf1, Ces1f, Osbpl9, Cdca8, Atg9a, Rbp4, Ugt1a7c, Psmb9, Timm8b, Nkrf, Man2c1, Ces1e, Rps3, Suox, Agps, Lcmt1, Tmed3, Mib1,
Elac1, Cenpp, Cebpd, Mcrip2, Scarb1, Pid1, Mppe1, Acsf3, Nop10, Ppp4c, Fermt3, Tmem175, Tbp, Pak1ip1, Susd6, Brix1, Guf1, Cetn3, Ccnd3, Krt7, Sun1, Mfn1, Fbxo5, Lpin2, Mov10,
Pea15a, Yeats4, Yipf2, Med9, Efna1, Otulinl, Rnf4, Ilf2, G6pdx, Armh3, Taf2, Eif3m, Phka1, Zfp58, Cfdp1, Dst, Slc10a5, Braf, Ints8, Arf5, Rcor1, Atxn1l, Usp49, Septin8, Gucd1,
Dhx57, Apeh, Mob3a, Otc, Casp8, Pcdhga8, Aco2, Dpep2, Ahcyl1, Arrb1, Taf15, Ddx3x, Hsd3b7, Rap1gds1, Fam91a1, Pacsin2, Ift81, Aldh1b1, Pah, Nusap1, Trim59, Mbp, Slc67a2, Fbxo8, Kif2a,
Prlr, Specc1, Snx6, Kremen1, Cct7, Ano8, Tmtc1, Col4a1, Mgrn1, Dgka, Stx6, Mia3, Aldoa, Dda1, Tmf1, Cpeb2, Gys2, Ncoa6, Mbd6, Socs2, Naprt, Dcph1, Gga3, Eme2, Grb14,
Crp, Trim21, Pdcd6, Itpka, Eef1a1, Magi1, Ermp1, Vps13d, Hspa5, Ufl1, Zfp839, Amotl2, Repin1, Pitpna, Rnf213, Lta4h, Magi3, Ptpn11, Sp100, Rubcn, Nod2, Uprt, Dpp8, Snx16, Cdh19,
Mnat1, Ip6k2, Slc31a2, Hgs, B230219D22Rik, mt-Co1, Mgst1, Rpl39, Cxcr4, Slc29a3, Mto1, Folr2, Bicral, Bbs10, Cideb, Vldlr, Spindoc, Wtap, Crat, Nf1, Cyp4v3, Tmem183a, Habp2, Timm17a, Zfp408,
Tmem63b, Oaz1, Serinc3, Vcl, Syngr2, Ociad2, Reep5, Sf3a2, Gas7, Rgma, Nsdhl, Ppie, Tmx1, Sox12, Vps26a, Chfr, Nup50, Zbtb35, Slc38a3, Otx1, C9orf72, Abra, Plaat3, Mtarc2, Clu,
Gtse1, Itih3, Cdc50a, Rps14, Rnf138, Foxq1, Trip12, Git1, Orc3, Eva1b, Exd2, Txlnb, Ecm1, P2rx5, Mapre1, Smim5, Smim26, Klf15, Ipo5, Fyb1, BC031181, Shroom3, Fam78a, Yipf6, Mcat,
Xpc, Ccr5, Exosc7, Retreg1, Lmbrd2, B4galt5, Ezh2, Gyg1, Mcm6, Twf2, Ccnd2, Cyp20a1, Polg, Lamc3, Map7, Zfp748, Sash1, Pla2g5, Soat1, Pdhb, Picalm, Usp18, Fbxl19, Eml5, Golm1,
Tasor, Smim13, Adar, Gm20441, Mlec, Tceanc2, Wbp2, Kcnn4, Snx29, Cnn2, Serpina3f, Cmpk2, Gbp3, Lonp1, Trim33, Arf6, Pde4d, Tysnd1, Gab3, Rab6a, Frmd5, Cwf19l2, Erc1, Aqp1, Bicra,
Lrrc8c, Cpt1a, Iffo2, Gorab, Rfk, Grn, Polh, Rnf115, Gabbr2, Pcmtd1, Agap2, Rilp, Dynlrb1, Tada1, Sdhb, Kbtbd13, Ctdp1, Mrpl4, Arrdc4, Dhx9, Ddx24, Setbp1, Cenpe, Snx3, Amdhd2,
Ccr2, Ezh1, Mical3, Larp4, Nqo2, Pde6d, Hectd3, Zbtb5, Zfp367, Abcc10, Cog5, Gfm2, Zcchc24, Prkar1a, Med13, Fnip2, Hira, Dctn4, Mcts2, Trappc14, Wdr26, Sh3bp2, Rpgrip1l, Emsy, Tmem160,
Slco1a4, Ubxn2a, Pde7a, Ndufaf4, Kif23, Slfn5, Med26, Sparc, Sap30bp, Bckdhb, Mindy1, Hpd, Ddx52, Eif2b5, Gtf2i, Treml6, Hif3a, Tmem184b, Tcerg1, Hnrnpul2, Ss18, Eri3, Smarce1, Lamp2, Macir,
Scmh1, Pltp, Serinc1, Slc4a3, E2f4, Nfe2l1, 4930503L19Rik, Washc4, Gtpbp8, Psd3, Dhx58, Atp6v1h, Leprotl1, Dmap1, Cln5, Lrrc8a, Cit, Ano6, Nudt22, Rarres1, Cct8, Phf8, Il10ra, Sdc1, Tpm3,
Smyd2, Prrx1, Pycr3, Trip10, Maz, Nav3, Arhgap21, Khnyn, Nat8f4, Slc39a10, Tmem87b, Caprin1, Kpna1, Zbtb38, Ccn2, Mocs1, Cdc14a, Slc22a23, Smim14, Slc25a15, Map3k8, Uqcc1, Slc9a6, Gstz1, Coxfa4,
Msantd4, Smpd2, Plcxd1, Gldc, Klhl21, Syne2, H3c6, Man2b2, Adamts7, Prmt1, Snx8, Chd7, Ecsit, Csde1, Desi2, Kcnj2, Ssx2ip, Plcl2, Tln1, Shprh, Ttyh2, Fancf, Plekha1, Lpl, Nsfl1c,
Ahsg, Bsn, Dhx37, Tmx4, Fam234a, Pigq, H3c2, Gucy1a1, Acbd3, Gosr1, Prr11, Mrpl52, Tars2, Irf2, Slc35f2, Kdm4a, Prdx5, Zfp532, Syap1, Fam3c, Zcchc3, Cmas, Zscan22, Smg7, Gnl1,
Mrps9, Arid5a, Ankrd46, Med28, Vma12, Rnf20, Epb41l5, Tmtc3, Grina, Pgcka1, Plce1, Stx3, Best3, Cstf3, Cep55, Atox1, Herc2, Septin7, Hps5, Sdad1, Mdn1, Ehmt2, Ubn2, Ogt, Nhsl1
